Gp100[209-217] peptide (PMEL)
Therapeutic Target Database, literature-reported target

Gene: PMEL
Synonyms: Silver locus protein homolog (209-217); SILV (209-217); Premelanosome protein (209-217); PMEL17 (209-217); P100 (209-217); P1 (209-217); Melanomaassociated ME20 antigen (209-217); Melanoma-associated ME20 antigen (209-217); Melanocyte protein Pmel 17 (209-217); Melanocyte protein PMEL (209-217); Mbeta (209-217); ME20S (209-217); ME20M (209-217); ME20-M (209-217); D12S53E (209-217)
Function: Involved in the maturation of melanosomes from stage I to II. The transition from stage I melanosomes to stage II melanosomes involves an elongation of the vesicle, and the appearance within of distinct fibrillar structures. Release of the soluble form, ME20-S, could protect tumor cells from antibody mediated immunity. Plays a central role in the biogenesis of melanosomes.

Drugs by highest clinical status
Phase 1: GPA-TriMAR-T cells (car-t-cell-therapy)
